Organism: Homo sapiens
Source: Enrichr library PheWeb 2019
Set type: genes mapped to variants associated with a trait
Resource: http://pheweb.sph.umich.edu/

Genes (16):
- NAT2 (N-acetyltransferase 2)
- FAM181B (family with sequence similarity 181 member B)
- ETAA1 (ETAA1 activator of ATR kinase)
- ENC1 (ectodermal-neural cortex 1)
- AP000867.1
- MEIS2 (Meis homeobox 2)
- CD2AP (CD2 associated protein)
- NAT1 (N-acetyltransferase 1)
- ARHGEF28 (Rho guanine nucleotide exchange factor 28)
- PBX1 (PBX homeobox 1)
- FAM86C1P (family with sequence similarity 86 member C1, pseudogene)
- SLC2A12 (solute carrier family 2 member 12)
- SLCO3A1 (solute carrier organic anion transporter family member 3A1)
- DCDC2 (doublecortin domain containing 2)
- CDC42BPB (CDC42 binding protein kinase beta)
- BACH1 (BTB domain and CNC homolog 1)

Gene list: Acute cystitis
